# copper ion homeostasis

Organism: Homo sapiens
Source: Harmonizome dataset GO Biological Process Annotations 2023
Set type: biological process
Association: gene-biological process associations from curated gene annotations
Measurement: association by literature curation

Any process involved in the maintenance of an internal steady state of copper ions within an organism or cell. (Gene Ontology, GO_0055070)

Genes (15):
- CCDC22 (CCC complex scaffolding subunit CCDC22)
- CUTC (cutC copper transporter)
- MT2A (metallothionein 2A)
- COX19 (cytochrome c oxidase assembly factor COX19)
- APP (amyloid beta precursor protein)
- PRNP (prion protein (Kanno blood group))
- ARF1 (ARF GTPase 1)
- PRND (prion like protein doppel)
- SLC30A10 (solute carrier family 30 member 10)
- ANKRD9 (ankyrin repeat domain 9)
- COMMD1 (copper metabolism domain containing 1)
- ABCB6 (ATP binding cassette subfamily B member 6 (LAN blood group))
- ATP7A (ATPase copper transporting alpha)
- ATP7B (ATPase copper transporting beta)
- XIAP (X-linked inhibitor of apoptosis)

Link: http://amigo.geneontology.org/amigo/term/GO_0055070
